L-arginine import across plasma membrane
Bos taurus, Gene Ontology annotations

The directed movement of L-arginine from outside of a cell, across the plasma membrane and into the cytosol.

Identifier: GO:0097638
Synonyms: L-arginine import into cell
Parent terms: is a amino acid import across plasma membrane; is a L-arginine transmembrane transport
Aspect: biological process
Evidence codes: IBA biological aspect of ancestor; IEA electronic annotation

Genes annotated directly (4):
- SLC22A2 (solute carrier family 22 member 2): involved in, IEA
- SLC47A1 (solute carrier family 47 member 1): involved in, IEA
- SLC7A1 (solute carrier family 7 member 1): involved in, IBA
- SLC7A3 (solute carrier family 7 member 3): involved in, IEA
